Organism: Homo sapiens
Source: Harmonizome dataset HMDB Metabolites of Enzymes
Set type: metabolite
Association: protein-metabolite associations by manual literature curation
Measurement: association by literature curation

Genes (34):
- APOA1 (apolipoprotein A1)
- APOA4 (apolipoprotein A4)
- APOA5 (apolipoprotein A5)
- APOB (apolipoprotein B)
- APOC3 (apolipoprotein C3)
- APOE (apolipoprotein E)
- CD36 (CD36 molecule (CD36 blood group))
- CEL (carboxyl ester lipase)
- CES1 (carboxylesterase 1)
- CETP (cholesteryl ester transfer protein)
- CPT1A (carnitine palmitoyltransferase 1A)
- CPT1B (carnitine palmitoyltransferase 1B)
- CPT2 (carnitine palmitoyltransferase 2)
- DGAT1 (diacylglycerol O-acyltransferase 1)
- DGAT2 (diacylglycerol O-acyltransferase 2)
- LIPA (lipase A, lysosomal acid type)
- LIPC (lipase C, hepatic type)
- LIPE (lipase E, hormone sensitive type)
- LIPF (lipase F, gastric type)
- LIPG (lipase G, endothelial type)
- LPL (lipoprotein lipase)
- MGLL (monoglyceride lipase)
- MOGAT1 (monoacylglycerol O-acyltransferase 1)
- MOGAT2 (monoacylglycerol O-acyltransferase 2)
- MOGAT3 (monoacylglycerol O-acyltransferase 3)
- MTTP (microsomal triglyceride transfer protein)
- P4HB (prolyl 4-hydroxylase subunit beta)
- PLB1 (phospholipase B1)
- PNLIP (pancreatic lipase)
- PNLIPRP1 (pancreatic lipase related protein 1)
- PNLIPRP2 (pancreatic lipase related protein 2 (gene/pseudogene))
- PNPLA3 (patatin like domain 3, 1-acylglycerol-3-phosphate O-acyltransferase)
- PNPLA4 (patatin like domain 4, phospholipase and triacylglycerol lipase)
- SLC27A1 (solute carrier family 27 member 1)

Gene set: TG(18:1(9Z)/24:1(15Z)/20:3(5Z,8Z,11Z))
Link: http://www.hmdb.ca/metabolites/HMDB49983
